Decreased circulating dehydroepiandrosterone-sulfate concentration
Homo sapiens, Human Phenotype Ontology gene annotations

A reduced concentration of dehydroepiandrosterone-sulfate in the blood.

Identifier: HP:0031215
Synonyms: Decreased circulating dehydroepiandrosterone-sulfate level
Parent terms: is a Abnormal circulating androgen level

Genes with this phenotype in their diseases (2):
- CYB5A (cytochrome b5 type A): methemoglobinemia type 4 (OMIM:250790, 1/1)
- POR (cytochrome p450 oxidoreductase): Congenital adrenal hyperplasia due to cytochrome P450 oxidoreductase deficiency (ORPHA:95699, frequent)
